Organism: Arabidopsis thaliana
Source: UniBind robust binding sites
Method: ChIP-seq peaks with a well-placed motif match, within 1000 bases of a transcription start site

Genes with a site, most supported first (2588):
ARV1, AT1G03987, AT1G01130, CYP78A8, AT1G01270, CYP703A2, AT1G01320, AT1G01335, AT1G01390, SPPL4, AT1G04033, AT1G01800, AT1G04063, SPL8, AT1G02070, HFR1, AT1G02350, ARFD1A, NIMIN1, AT1G02470, CSLD5, emb2386, NET1D, FAF2, AT1G04173,
AT1G03180, ATDUF1, DBE1, AT1G03365, LIN2, NAC006, AT1G03730, ERF10, AT1G03810, FLA9, AT1G04000, AT1G04253, RPS15, CRY2, U5.6, AT1G04267, AT1G04273, AT1G04470, AT1G04480, AT1G04500, TPR4, AT1G04540, AT1G04680, AT1G04780, TUA4,
PRMT10, AT1G04945, MAPKKK18, AT1G05270, AT1G05380, AT1G05430, SDE3, chr31, AT1G04407, AT1G05710, AT1G04427, AT1G05783, AT1G05785, AT1G05950, AT1G06000, AT1G06010, MYB13, AT1G06240, ACX3, AT1G06550, AT1G06560, CHX14, LSH6, AT1G07160, AT1G07170,
UGT71C3, AT1G07480, AT1G04597, APK1A, AT1G07650, AT1G04623, AT1G07728, AT1G07760, AT1G07820, AT1G07830, OTP82, AT1G08210, AT1G08315, TGA9, BSL2, SIG2, THA1, AT1G08645, PS1, AT1G08710, AT1G09160, AT1G04697, AT1G09390, AT1G09520, PHYA,
AT1G09600, AT1G09645, iPGAM1, SK41, XBCP3, SUT4, ERG28, AT1G10040, AT1G10050, BCAT-2, AT1G10120, AT1G10180, WLIM1, MPK1, AT1G10225, ERD9, AT1G10650, AT1G10740, AT1G10745, FD1, SD1-13, AT1G04857, AT1G11590, AT1G11700, AT1G11785,
ADT1, SNOR111, AT1G12015, ELP, AT1G12150, Hop1, AT1G12380, ARK3, AT1G12460, UGE1, RAV1, AT1G13380, AT1G13410, AT1G05013, GAPC2, AT1G13448, AT1G13480, AT1G13485, PGL1, AFP2, AT1G13760, RUS3, AT1G13830, FUT9, AT1G14220,
AT1G14230, HB31, AT1G14560, AT1G14580, AT1G05103, AT1G05107, AT1G14600, BPC2, AT1G14686, HB32, MAP65-7, TTA1, KNATM, AT1G14810, AT1G15120, MBD10, AT1G15400, TLP8, AT1G16080, AT1G16290, GAPCP-2, AT1G16705, AT1G16860, AT1G17030, AT1G17090,
HBP1, JAZ5, LOX3, AT1G17744, AT1G05357, HDG12, AT1G18090, RABA6b, AT1G18310, AT1G18320, EPR1, AT1G18360, AT1G18415, AT1G18430, AT1G18440, MAML-4, RBL12, AT1G18680, XXT4, AT1G18720, PnsB4, AT1G18770, AT1G18773, AT1G19000, ARR7,
AT1G19330, AT1G19660, CNGC8, iqd32, APS2, AT1G19930, GH9B5, AT1G20100, AT1G20110, AT1G20370, AT1G20430, CAT3, ASG5, AT1G20770, SAUL1, AT1G20823, AT1G05607, TMT1, AT1G20870, AT1G20875, AT1G20890, emb1507, SPL14, AT1G21050, AT1G21090,
EXT3, AT1G21400, AT1G21440, AT1G21520, AT1G21530, AT1G21670, AT1G21738, AT1G21740, p24delta5, AT1G22060, AT1G22460, A/N-InvD, AT1G22660, GI, AT1G22810, AT1G22830, AT1G22930, AT1G05787, AT1G23110, AT1G23120, AT1G23220, GGT1, AT1G05807, AT1G05813, PERK12,
SRO2, RSZ21, AT1G05843, AT1G23980, AT1G23995, U5.5, LGT9, AT1G24267, AT1G24270, AT1G24530, ZFP7, THO2, AT1G05907, AT1G05913, AT1G05917, ASB1, AT1G05947, AT1G05953, AT1G25300, AT1G25320, MYB116, AT1G25375, NDT2, AT1G25400, CLE43,
AT1G05963, BBX15, TEM1, DCP5, AT1G26190, AT1G05993, AT1G05997, Cpn60beta4, SNOR95, AT1G26235, AT1G06023, AT1G26773, AT1G26900, RPL10B, AT1G27190, AT1G27290, AT1G27350, AT1G27470, AT1G27480, AT1G27530, AT1G27535, AT1G27640, AT1G27700, AT1G27710, ATCSA-1,
AT1G27880, AT1G27890, BBX13, AT1G28060, ERF12, AT1G06157, AT1G06217, ERD2, PUB17, AT1G29357, AT1G06227, AT1G06233, AT1G06237, AT1G06243, AT1G06247, AT1G06253, PAI3, AT1G29418, AT1G06257, AT1G29420, AT1G29785, AT1G29790, TCP24, eEF-1Bb1, AT1G30320,
ERD4, ABCC1, AT1G30600, EMB2279, AT1G06373, AT1G30880, AT1G30890, AT1G06393, AT1G06403, AGO3, AT1G31760, AT1G31790, CYP97A3, BRX, AT1G31910, AT1G31960, STRS1, SCAMP5, AT1G32090, AT1G32120, AT1G06533, KAN2, GulLO1, AT1G32337, AT1G06547,
AT1G06553, AT1G06557, AT1G32385, AT1G32410, AT1G32460, ESP3, FdC2, AtLEA4-1, AT1G32650, AT1G06627, AT1G06633, AT1G32920, NAC014, AT1G33250, AT1G33270, AT1G33415, AT1G33420, AT1G06697, AT1G34200, CYCB1;5, AT1G35510, AT1G35660, AT1G36950, MCT1, AT1G42480,
AT1G43145, AT1G43765, AT1G45110, AT1G07317, AT1G07347, AT1G47310, AT1G47330, RBP47C, AT1G47497, RBP47C', AT1G47530, AT1G47610, AT1G47740, AT1G47900, PMEI1, AT1G48070, AT1G48080, AT1G07477, MIR161, DHNAT1, YSL8, AT1G48405, AT1G07487, AT1G48450, AT1G48460,
RACK1B_AT, PEX3, AT1G48953, AT1G48960, AT1G49015, AT1G49230, AT1G49225, ATPI4K ALPHA, AT1G49470, AT1G07563, GGPS6, RBP47A, CXE5, AT1G07583, AT1G50020, MIR5636, TAS1B, AT1G50380, AT1G50390, AT1G50400, AT1G50450, AT1G50470, THFS, AT1G07653, AT1G50570,
AT1G50750, FBH3, AT1G07733, AT1G07737, AT1G07743, AT1G51400, AT1G51402, Y14, AT1G51520, 4CL1, IAA18, AT1G52155, TRZ3, AT1G52170, AT1G07793, MIR406, AT1G07803, AT1G52325, AT1G52330, U6.8p, AT1G52603, AT1G53030, AT1G53035, SPA4, DRP5A,
AT1G53220, DJ1B, AT1G53282, TLP7, AT1G53380, GLY3, AT1G53790, AT1G53800, GLIP5, UBP1A, TAFII21, SPL2, AT1G07947, BRX-LIKE3, AT1G54310, ATG18H, AXR4, AT1G55070, FRUCT5, AT1G55260, DEK1, AT1G55475, BCDH BETA1, LAS, BRL1,
AT1G55690, AT1G55805, UKL3, CSLE1, AT1G55917, SERAT2;1, EMB1303, AT1G56230, AT1G56345, AT1G56350, AT1G56555, A/N-InvA, SVB, AT1G56660, AT1G08153, AT1G57770, AT1G58070, ATP-PRT1, MSL3, EMB1674, AT1G08253, CF9, CW7, BPEp, AGL49,
PG1, NIK3, AT1G61000, AT1G61780, AT1G61790, BGLU45, AT1G08477, STM, ACO2, Phox2, AT1G62680, LDL1, AT1G62870, AT1G63170, IMP4, AT1G63790, AT1G63820, AT1G63830, NAC027, AT1G64355, AT1G08703, AT1G64540, AT1G64600, ENODL8, BDG1,
ILA, AT1G64795, G-TMT, AT1G65342, FT, AS2, ZFP4, AT1G66260, AT1G66345, AT1G66360, AT1G66900, AT1G08883, TRM22, ABA4, AT1G67120, LOX6, KCR1, ANN5, IAR1, IDD14, AT1G08967, AT1G08973, ENDO2, AT1G68400, AT1G68440,
IPT1, LBD42, AT1G08997, AT1G68580, PSRP3/1, AT1G68670, TADA, RAV2, AT1G68862, SOFL2, AP1, AT1G09043, AT1G09047, AT1G69420, CLE45, COX19-2, AT1G69890, AT1G69910, AT1G09133, AT1G70050, SNL4, LGT8, AT1G70250, AT1G70280, SPDS2,
AT1G09183, AT1G70430, AT1G70480, AT1G09187, AT1G70505, PGM2, AT1G70949, AT1G70950, AT1G71070, U5.12, AT1G09247, AT1G71420, AT1G71430, AT1G71490, AT1G71500, AT1G71691, AT1G71695, AT1G09263, AT1G71828, SERK1, AT1G09273, AT1G09277, AT1G09283, AT1G09293, AT1G71980,
AT1G72100, AT1G72210, AT1G72275, ATL3, AT1G72410, AT1G72500, AT1G09333, TRFL6, CKL2, AT1G72740, TIM23-2, AT1G72755, NF-YA3, AT1G09343, AT1G72920, AT1G09357, AT1G72950, HTH, PEPR1, AT1G73120, AT1G73130, GER1, HDG11, MIR159a, SARD1,
UGT89B1, AT1G73980, SPPA, ENO1, IMS1, AT1G74060, AT1G09433, AT1G74300, AT1G74330, MYB95, AT1G74510, HVA22A, AT1G74630, AT1G74840, PTAC2, AT1G74860, AT1G74910, FAB1, AT1G75200, AT1G75210, AT1G75530, AT1G75730, AT1G75860, AT1G75870, AT1G75990,
AT1G76000, AT1G76020, VAB1, AT1G76170, AT1G09613, AT1G76230, CUC3, AT1G76600, AT1G76660, AT1G76870, AT1G76920, AT1G09697, ACR3, MAF1, STP14, AT1G77220, AT1G77280, MEI1, BGAL16, AT1G77420, AT1G09733, NAC032, AT1G09737, AT1G77620, LYM3,
AGL66, UNE2, PUM7, AT1G78170, AT1G78265, AT1G09803, GRF2, RIP4, AT1G09827, TPS1, NADK3, TBL42, AT1G78810, AT1G78865, UBC35, AT1G78995, HAC1, AT1G79170, AT1G79190, NHX6, AT1G79630, NADP-ME4, DTA4, AT1G79950, AT1G79980,
AT1G79985, HP6, emb1427, EMB2753, AT1G80500, AT1G80850, AT2G01020, AT2G01021, PDE345, RHA2B, AT2G01210, AT2G01220, AT2G03905, RPI2, AT2G01580, CRR3, MEE11, WOL, AT2G01913, SOS1, PDF2.1, AT2G02525, AT2G04285, AT2G03020, AT2G03040,
AT2G03280, AT2G03290, AT2G04690, AT2G05642, AT2G05810, AT2G05812, MOD1, OPR3, AT2G07170, AT2G07623, AT2G07746, AT2G07792, AT2G05205, AT2G05215, AT2G07689, AT2G07738, AT2G07795, AT2G07665, AT2G09795, AT2G05695, AT2G05705, AT2G14255, APK, AT2G14860, AT2G06365,
FUT5, NRPB3, AT2G15880, AT2G16460, AT2G16760, AT2G16870, IDH2, AT2G17140, AT2G06905, AT2G06935, HMG2, AT2G17442, AT2G17530, AT2G17880, AT2G07015, AT2G17970, AT2G17972, AT2G18100, AT2G18193, PPa2, AT2G18240, COAD, AT2G18670, TPS11, AT2G18720,
AT2G18721, DGK3, AT2G18735, AT2G18740, AT2G18876, AT2G19210, AT2G19460, CDA1, AT2G07245, NDL3, AT2G19630, ASHR2, AT2G19700, AT2G19710, AT2G19780, AT2G19910, HBT, LCV1, RPT2b, PIL5, AT2G20562, SUR1, AT2G20650, EXPB1, PSB29,
AT2G20930, AT2G20940, AT2G20950, GRP2B, AT2G21080, AT2G21120, AT2G21190, AT2G21230, AT2G21250, PE11, RD2, AT2G07445, MEE3, AT2G21850, SEP2, TPPE, AT2G22426, RIBA2, MIR779, AT2G22530, SVP, AT2G07850, AT2G22955, AT2G22960, AT2G07855,
scpl10, GH3.3, ATRER1C1, WRKY15, AT2G23700, QWRF4, PRPL35, AT2G24230, AT2G24250, AT2G24550, ATCSLC08, AT2G24700, SDG21, AT2G24970, AT2G25010, ENODL14, RR12, AT2G25400, AT2G25410, AT2G25520, AT2G25650, AT2G25735, AT2G25737, AUR2, AT2G25890,
AT2G26110, AT2G26130, MIR825, CID7, AT2G26360, AT2G26370, RCY1, KT1, AT2G26730, PAG1, CAM5, AT2G27090, SE, AT2G27285, TAS1A, AT2G27402, AT2G27500, PGY1, HDT4, AGO5, SCPL51, BLH8, CPN60A, AT2G08215, AT2G28130,
AT2G28200, AT2G28320, ARF10, AT2G28390, RAP2.7, XBAT31, AT2G08300, AT2G29500, AT2G29510, TUB7, ENOC, AT2G29605, AT2G29910, AT2G29920, AT2G08355, AT2G30000, TBL45, MAPKKK14, AT2G30480, RPT2, COQ3, TCP10, AT2G31210, GUN1, AT2G31730,
AT2G31800, AT2G31810, AT2G31820, AT2G32000, AT2G32280, KAO2, AT2G08525, ARASP, AT2G32560, AT2G32645, AT2G32970, RLP26, AT2G33170, AT2G33180, SUVH2, AT2G33320, AT2G33510, CPL3, BUBR1, GALS1, AT2G33585, CRL1, AT2G08620, AT2G08625, AT2G33780,
HB-3, AT2G34050, AT2G34060, AT2G08650, AT2G34110, MEE18, AT2G34140, AT2G34200, AT2G34310, UREG, AT2G34620, PHB, KUP11, AT2G35120, AT2G35250, AT2G35260, BRXL1, AT2G35612, FEI2, AT2G35637, CSLA07, SAMTL, AT2G35820, AT2G35859, BLH1,
E2F3, OFP15, ABS2, AT2G36090, AT2G36140, AT2G36145, AT2G36150, AT2G36160, ABI5, AT2G36300, FACE2, AT2G36340, AT2G36350, AT2G36600, AT2G36835, MAT3, AT2G36895, AT2G36930, TRFL8, AT2G37100, AT2G37190, AT2G37195, AT2G37240, ADK, ABCG2,
AT2G08870, AT2G37400, AT2G37470, AT2G37480, AtIPCS2, AT2G37950, AT2G08920, PHT4;2, AT2G38465, WRKY33, AT2G38500, LTP2, AT2G38550, GAUT7, AT2G38660, HTA8, AT2G38820, PHT1;4, AT2G38970, AT2G08990, PIP2E, AT2G09010, MIR160a, SNZ, AT2G09050,
ABCB6, TAS1C, AT2G09070, AT2G39865, EIF2, LHCB4.3, AT2G40290, AtCaN2, AT2G40480, KT2, WRKY54, ATG18C, DPE2, AT2G09215, EEL, AT2G41170, AT2G41190, AT2G09240, SSL2, WIH2, ERD15, AT2G41550, ACA4, AT2G09285, TFIIB,
AT2G41820, AT2G41870, AT2G41945, AT2G41950, AT2G42247, AT2G42290, AT2G42300, AT2G42420, PP2A-3, AT2G42510, AT2G42730, RPL16A, SHP2, ATPMEPCRD, AT2G43110, AT2G43240, BIO2, AT2G43370, AT2G09460, AT2G09465, AT2G43700, AT2G43720, AT2G43795, HOL2, AT2G43930,
AT2G44010, AT2G44120, AT2G44360, AT2G44370, BGLU17, RAB6A, MTACP-1, AT2G09535, AT2G44660, AT2G44730, AT2G44735, AT2G44798, DAD1, AT2G44940, AT2G45120, AT2G45135, HAM1, AT2G09605, AT2G45360, BEN1, DHDPS2, FLA8, GRF9, SAP18, AGL6,
AT2G45685, AT2G45780, PMM, DTA2, AT2G45850, BAM7, ROPGEF4, AT2G46000, BRM, AT2G46100, AT2G09715, SPA1, AT2G46360, JAR1, SDH8, CPC, AT2G46455, AT2G46460, ARF11, AT2G09740, RS31a, KCS13, AT2G46765, NST1, AT2G46995,
AT2G09845, MIR403, AT2G09935, AT2G47560, AT2G47780, NF-YB5, Tic20-II, AT2G47844, AT2G47850, PAC, AT3G01005, AT3G01360, CFM2, AT3G01520, GLCAK, SRG3, KUP3, AT3G01095, TMAC2, AT3G02420, AT3G02430, AT3G02500, AT3G02510, AT3G02880, AT3G03270,
AT3G03272, RGL2, AT3G03770, NAC046, APY1, SEC, LTL1, LSH2, EIN4, AT3G04640, AT3G04650, WRKY39, IAA16, TIM23-3, WNK1, AT3G04930, AT3G04960, LRS1, AT3G05100, RLP31, ALY2, AT3G05470, RAD9, AT3G05500, AT3G05525,
AT3G05560, AT3G05620, AT3G05625, NF-YA2, RECQI1, AT3G05746, TRM6, AIF1, AT3G01765, AT3G01775, INVH, AT3G05830, AT3G05905, LACS6, AT3G05975, NP3, AT3G06070, TBL10, AT3G06085, AT3G01815, AT3G06220, MKK8, AT3G06440, AT3G06520, AT3G06570,
AT3G06620, MORF3, IBR3, BRCC36B, AT3G06830, AT3G06895, U4.2, ERMO2, AT3G07110, AT3G07260, AT3G07270, AT3G07440, AT3G07470, AT3G07480, AT3G07540, PEX13, AT3G07565, COL9, AT3G07690, AT3G07700, AT3G07710, AT3G02055, SCN1, iPGAM2, AT3G08600,
AT3G08670, S6K2, AT3G08943, AT3G08947, AT3G09000, AT3G09500, PAH1, AT3G09570, AT3G09720, AT3G09730, AT3G10015, AT3G10040, AT3G02285, PAP16, PUM4, SDP6, NUDX26, ASD1, MIR158a, AT3G10750, LSF2, AT3G10950, AT3G10990, AT3G11000, AL2,
ATE2, AT3G11250, PP2CA, AT3G11420, AT3G11580, AT3G11745, AT3G11850, AT3G12190, AT3G12460, CYSB, AT3G12502, AT3G12620, SAP5, HAC5, AT3G13000, AT3G13150, AT3G13180, AT3G13190, AT3G13275, AT3G13277, ECT2, Cpn60beta2, AT3G13510, FUS9, AT3G13670,
AT3G02755, AT3G13770, AT3G13898, AT3G02795, EIF4A1, AT3G13930, NF-YA6, ASIL2, AT3G14185, AT3G14220, PME3, AT3G14380, NCED3, CYP72A7, AT3G02995, SWEET2, DJ1A, ERF4, AT3G03035, AT3G03045, AT3G15350, AT3G15450, AT3G15530, AT3G15548, AT3G15550,
AT3G15640, AT3G15710, MBD11, PIFI, FAD5, AT3G03215, PDX1.2, AT3G03295, AHP4, PAB6, AT3G03335, PAP1, AT3G03375, TPR2, AAE7, AT3G17120, DRM3, ECT6, AT3G03475, MTO3, AT3G17400, AT3G17520, AT3G17530, BSH, DAC,
AT3G17940, AT3G17950, XPL1, AT3G03605, AT3G18050, AT3G03615, BGLU44, MOS4, AT3G18190, AT3G18230, AT3G03705, PUB29, LPAT5, AT3G18860, AT3G18930, AT3G18940, AT3G19080, KRP6, PREP1, PARC6, AT3G19250, AT3G19274, AT3G03805, AT3G19330, MPC,
AT3G19390, AT3G19430, ATCAD4, AT3G19500, AT3G19508, AT3G19540, AT3G03825, AT3G19680, AT3G03905, NTMC2T5.2, PRP40C, AT3G19970, AT3G20030, AT3G20390, JMJD5, ZML1, AT3G21330, AT3G04145, AT3G04155, AT3G04165, AT3G04175, UGT71B8, AT3G21805, AT3G22104, AT3G22142,
IQD5, AOX1B, WNK2, AT3G22430, AT3G22440, ELIP1, AT3G22845, AT3G04325, AT3G22970, CIPK7, IAA2, AT3G23300, AT3G23690, AT3G23700, Tic22-III, AT3G23750, GAE6, AT3G23880, TOPII, AT3G23900, ING1, AT3G24020, GATA1, GFAT, AT3G24150,
PMP, AT3G24450, AT3G04685, MSH7, MBF1C, PERK1, AT3G24740, AT3G24840, AFH1, AT3G25600, AT3G25715, AT3G25727, CLE27, AT3G25960, TEL1, AT3G05045, AT3G26616, ERF1-3, CCB1, AFB2, AT3G05095, MIR169j, AT3G26850, AT3G26855, MUB4,
TCP20, AT3G27100, AT3G27210, AT3G27270, AT3G27330, SDH2-1, AT3G27400, SGF29a, AT3G27470, AT3G27600, OLEO4, AT3G05375, UMAMIT45, ABCB15, AT3G28480, AT3G28520, AT3G28550, AT3G28690, AT3G28840, MYB110, AT3G05715, AT3G29300, AFP3, ERD5, AT3G06355,
AT3G41979, AT3G42660, CHR38, NIT1, AT3G44610, AT3G44820, AT3G45030, AT3G06955, AT3G45210, AT3G07315, EXLA1, HTB9, AT3G07505, AT3G46770, PTAC16, PHT4;3, ftsh7, AT3G47160, ASN1, TCP14, PYE, SRO4, AT3G47800, EDS1, AT3G48240,
BT2, AT3G48510, CSR1, CXE12, AT3G49045, AT3G49790, AT3G49800, AT3G49820, AT3G49890, LBD38, AT3G49950, MYB77, KICP-02, HR1, AT3G50540, AT3G50560, MIR8167c, GATL2, COR413-PM2, BCS1, AT3G51090, MIR171a, RHD4, FER, AT3G51670,
AT3G51720, CPK13, CAX3, AT3G51950, AT3G51980, AT3G51990, AT3G52030, AT3G52060, AT3G52070, AT3G08230, AT3G52105, PHF1, AT3G52285, FLA15, AT3G52470, OFP6, AT3G08275, UBQ1, MDAR1, NF-YB10, RIP3, AT3G53360, AT3G53430, AT3G53440, RAB8,
AT3G53611, AT3G53640, AT3G53650, AT3G53670, AT3G53810, AT3G53940, AT3G53950, AT3G53990, AT3G54210, SCR, VAMP727, AP3, SRS6, AT3G54470, GR, SETH3, AMP1, AT3G08425, AT3G54790, AT3G54800, AT3G54880, SZF1, AT3G56060, MRLK, AT3G56370,
WRKY70, HIT3, SIB1, AT3G57010, AT3G57030, AGL16, BG1, AT3G57280, AT3G57370, AT3G57380, AGL18, AT3G57450, AT3G57490, AT3G57587, AT3G57800, SCE1, AT3G57890, SPL15, TTL4, AT3G58690, CSY2, AT3G58760, AT3G58770, AT3G59150, AT3G09195,
CR4, AT3G59470, IQD13, AT3G59830, AT3G59840, SK13, AT3G09355, AT3G60110, BGLU16, AT3G60180, ATL4, AT3G60260, AT3G60320, SHOT1, AT3G60510, AT3G60580, AT3G60670, AT3G60690, TTN1, AT3G60750, AT3G60780, FLA10, AT3G60910, GAUT1, MYB17,
MIR8182, AT3G61260, AT3G61270, SLD1, HWS, RRP41, CRF6, AT3G61670, AT3G09695, AT3G61700, DL1B, AT3G61770, AT3G61826, AT3G61829, ARF18, MIR166b, AT3G61898, AT3G61950, AT3G62070, AT3G62470, AT3G62528, AT3G62530, GATL7, AT3G09855, AT3G09865,
DRB4, AT3G62810, AT3G62860, AT3G63215, AT3G63340, AT-HSFA7B, AT3G63480, EMB3126, MEE44, HAM3, AT4G00200, AT4G00238, EDA8, AT4G03555, AT4G03575, PIP1;4, CCT, BAM2, AT4G00530, KEA2, FRI, QUA3, iqd17, ATOZI1, ECA2,
AT4G00905, GBF2, AT4G01130, AT4G01170, AT4G01395, UMAMIT31, UMAMIT30, AT4G01460, AT4G03875, NGA4, AT4G03895, CRK, AT4G01810, NFU1, AT4G04035, AT4G02340, AT4G02480, AT4G02482, AT4G02485, AT4G02555, AT4G04205, AT4G02650, IDD12, AT4G04235, AT4G02720,
UBQ14, AT4G04335, AT4G02940, AT4G03030, AOP3, AOP1, RBP-DR1, XTH9, AT4G03340, AT4G04535, AT4G03965, FIB, AT4G04630, AT4G05070, AT4G05071, AT4G05095, AT4G05097, AT4G06599, AT4G05365, AT4G05375, AT4G05385, AT4G05605, EXO, FBW2, AT4G09160,
FBH2, AT4G09965, AT4G09970, AT4G10080, DET1, AT4G10390, NDPK3, AT4G05845, 3xHMG-box1, AT4G11211, AT4G05910, AT4G11680, AT4G11690, CCS52A2, AT4G11930, CYP706A5, AT4G05985, AT4G12370, SKU5, ORP2B, PSAL, AT4G13010, AT4G13220, AT4G06135, AT4G13580,
AT4G13840, SHM4, HOG1, PDS3, RHF1A, bHLH104, AT4G14490, AT4G14500, AT4G06200, AT4G14695, AT4G14720, AT4G14740, TCX2, AT4G14900, AT4G15010, AT4G15020, AT4G15025, AT4G15120, AT4G15160, AT4G15240, AT4G06300, AT4G06305, AT4G06310, AT4G06315, BBX9,
ATB' GAMMA, AT4G15450, AT4G15545, AT4G15620, AT4G15720, FCA, SVR7, AT4G16500, AT4G16510, AT4G16545, PSD1, AT4G16710, AT4G16720, AT4G06425, AT4G16748, AT4G16750, RPP5, AT4G17070, TIP2;2, AT4G06695, AT4G06705, AT4G17390, AT4G17410, HAT1, ERF6,
AT4G17670, AT4G17720, SYP23, TPS5, PYR1, AT4G17940, IP5PII, APRR2, PHYE, AT4G18520, AT4G18530, RABA1d, AT4G18820, AT4G18920, AT4G19110, AT4G19130, AT4G19140, AT4G06875, AT4G19150, UMAMIT2, AT4G19240, AT4G06880, MIR168a, AT4G06895, AT4G19440,
AT4G20150, AT4G20250, PCAP1, RABE1b, smB, AT4G20880, AT4G20953, PyrD, PUB8, MIR867, VPS28-1, NRT1.8, AT4G07025, AT4G21870, AT4G21880, PRXR1, sks4, SRF8, AT4G07055, AT4G07060, AT4G22350, AT4G22360, AT4G22410, AT4G22520, AT4G22530,
ORP2A, AT4G07090, AT4G22580, AT4G22790, AGL19, ESP, UTR2, RBL7, U1.2, AT4G23420, AT4G23440, BTI1, WRKY53, AT4G23910, TRE1, SHD, AT4G07260, AT4G24370, AT4G24380, AT4G24565, DIC2, PGI1, RBP31, CHLM, PMSR4,
OLEO1, AT4G25280, TBL18, ABCB28, CBF1, RS40, DTX35, AT4G25690, AT4G25730, AT4G07465, CIL, AT4G07535, AT4G07625, AT4G07635, AT4G26365, WIP1, AT4G26488, UKL4, AT4G26620, SHV3, MAP65-2, AT4G26770, VPS22, AT4G27450, AT4G07845,
AT4G07855, PPI1, TAP38, BGLU10, AT4G27900, AT4G07955, CRF4, SLAH2, AT4G27980, AT4G07975, AT4G28080, AT4G28085, AT4G28140, AT4G28330, RIC7, AT4G28570, PSB28, AT4G29000, AT4G29030, PAP2, AT4G29090, PFK1, AT4G29680, AT4G08205, AT4G29700,
AT4G30000, AT4G30010, VEL1, DGK7, BRS1, PDE327, AT4G30730, AT4G30800, WRKY32, AT4G30940, SIP3, AT4G30990, AT4G31340, AT4G31351, AT4G31360, WRKY11, PGR3, MIR156c, AT4G08585, AT4G08595, AT4G31960, AT4G08615, AT4G08625, AT4G08665, AT4G32272,
AT4G32290, SD2-5, AT4G32340, SHS1, CESA1, YUC1, AT4G32680, GLB3, PERK14, AT4G32800, AT4G32870, ATH1, AT4G33080, AT4G33130, AT4G33140, AT4G33160, FAB1A, EIF3K, AT4G33625, EX1, AT4G33770, OST1, ABF3, KCS16, AT4G34500,
KCS17, AT4G34690, AT4G34695, ASE2, AT4G34750, ROC5, XDH2, AT4G34910, AT4G35150, AT4G09125, LOG5, AT4G35220, BSK1, AT4G35270, CLC-E, AKR2, WOX13, AT4G35750, STY17, AT4G35840, CSDP1, AT4G36032, FAH1, ALDH3F1, STY2,
AT4G36270, AT4G36660, RCE1, GGPS1, AT4G36840, RAP2.10, AT4G09415, AT4G09445, AT4G36925, AT4G36970, MEE69, CYP81D5, AT4G37435, AT4G37440, AT4G09525, PCK1, AT4G09675, EDA40, AGL21, EXLA2, AT4G38401, AT4G38405, AT4G38410, AT4G38480, PLC1,
AT4G09755, AT4G39020, BZS1, RD19, EC1.4, AT4G39345, AT4G09855, AT4G39470, CYP96A9, CYP79B2, DHS1, LAC8, AT5G01075, AT5G01160, AT5G00750, AT5G00755, AIRP2, FER1, AT5G01610, AT5G00785, AT5G01881, AT5G01910, STN8, AT5G01950, AT5G01960,
ROPGEF7, OHP, Fes1C, AT5G02160, AT5G02220, AT5G02240, AT5G02460, ANK1, AT5G00885, UPL4, AT5G03110, AT5G03285, AT5G03660, FBA4, HSFA3, AT5G03944, SDP1, VTE5, AT5G04680, AT5G04710, ADR1-L2, SUVH1, AT5G05085, RUL1, CEV1,
AT5G05180, AT5G05330, AT5G05480, SYN1, AL1, GCP2, NFXL2, AT5G05675, PIRL1, UGT76C2, DFB, AT5G05985, PRA1.A2, AT5G01135, AT5G01145, AT5G06010, AT5G06060, AT5G06110, AT5G06120, AT5G06130, AT5G01155, AT5G01165, AT5G01195, ATO, AT5G01245,
AT5G06790, AT5G06970, AT5G06980, ST2A, WRKY26, BAG3, EMS1, AT5G01385, AT5G07315, APC3, AT5G07340, AT5G07380, GDH2, GRP17, AT5G07620, MYB29, AT5G07770, AT5G07810, AT5G07940, AT5G08075, SYP132, AT5G08770, AT5G08780, AT5G09430, PROPEP5,
TGA4, AT5G10040, AT5G10050, AT5G10150, AT5G01695, AT5G10278, AT5G10400, AT5G10410, GRF6, PAS2, AT5G10740, AT5G10745, CBSX3, AT5G10946, SYTD, AT5G11140, APT5, HY5, YUC4, AT5G11700, AT5G11710, AGP15, AT5G11900, AT5G12060, AT5G12150,
CLT3, AT5G12190, AT5G12240, AT5G12890, AT5G12930, AT5G13100, Pnsl5, AT5G13130, NAC083, AT5G13225, CRN, SFC, AT5G13310, AT5G13360, AT5G13400, AT5G13440, IQD11, ABCG6, GUN5, PDAT, ZIFL1, AGL15, TBP1, AT5G13920, TT4,
PHT3;1, AT5G14050, AT5G02155, AT5G14120, AT5G14230, RGLG2, NAC085, AT5G14495, AT5G02265, FDH, AT5G02295, AT5G02305, AT5G02315, AT5G02325, SNL2, AT5G15022, AT5G15025, AT5G15050, AT5G15120, AT5G02335, AT5G15260, AT5G15265, AT5G15340, DND1, AT5G15520,
BCCP2, GNA1, AT5G15950, AT5G15980, AT5G16010, AT5G02495, AT5G16220, AT5G16235, AT5G16240, PFA-DSP5, KAN, AT5G02575, TIC40, AT5G16720, TOZ, ITPK1, AER, UGP2, RGL3, AT5G17510, CBR, AT5G17847, AT5G17850, VDD, AT5G18005,
AT5G18460, AT5G18650, BMY3, AT5G02935, AT5G18940, AT5G19030, AT5G19060, AT5G02955, AT5G19100, AT5G19300, AT5G19440, AT5G19510, AT5G03085, AT5G19930, AT5G19940, AT5G20120, AT5G20160, HHP1, AT5G20370, BRXL4, AT5G20580, TBL5, BGAL7, AT5G20740, SUS1,
AT5G20885, EIF2 BETA, TSL, emb1379, YLMG2, PAA2, AT5G21940, AT5G21950, AT5G21280, TPR7, AT5G22070, AT5G22430, ADT5, CSLA02, alpha-ADR, RER1, MYB37, TK1b, TT16, PFD5, AT5G23610, RUP2, AT5G23850, TIP, AT5G24610,
AT5G24710, AT5G24735, CRY3, AT5G24890, CYP714A1, ZFP3, AT5G25195, AT5G25210, AT5G25280, EBF2, AT5G25580, AT5G25625, AT5G25630, AT5G04125, GATA12, AT5G26262, AT5G26680, AT5G26790, DPD1, AT5G26960, AT5G26970, SYP41, AT5G26990, GID1C, SFP2,
CNI1, AT5G27510, HTA7, RECQSIM, MIR164c, AT5G27930, AT5G04595, AT5G04605, AT5G28160, LSH1, AT5G28491, AT5G28615, AT5G28620, AN3, AT5G28910, AT5G32450, AT5G33280, AT5G35090, AT5G35100, EXT13, EGY1, AT5G35753, AT5G36210, AT5G37250, AT5G37750,
AT5G37760, NIP4;1, OXP1, 4CL8, AT5G38300, RAD23D, TSBtype2, PERK8, AT5G38610, AT5G05895, AT5G39250, EDL2, AT5G39530, AT5G39590, CDF2, AT5G39890, AT5G39990, AT5G40190, DEG9, AT5G06065, AT5G40460, AT5G40540, AT5G40660, AT5G40670, PHB3,
AT5G41110, AT5G06145, GL3, AT5G41380, BTI3, RPN12b, AT5G42050, BG_PPAP, AT5G42110, AT5G42210, AT5G06395, SCP2, AT5G42895, AT5G42955, KCS20, AT5G43790, AT5G43830, AT5G43960, TOM22-V, CESA4, AT5G44080, AT5G06565, RING1A, AT5G44283, AT5G44286,
AT5G06595, AT5G06615, AT5G44590, CYP706A3, MORF4, CHR4, AT5G45277, MIR168b, CYP707A3, CIPK19, AT5G45950, AT5G46040, APE2, LARP6a, MCM3, AT5G46710, AT5G46730, AT5G06880, HB-7, AT5G46910, AT5G06925, AT5G06935, AT5G47060, LIL3:2, BI1,
AT5G47170, AT5G06985, HAT2, AT5G07005, AT5G47380, PME5, AT5G47590, AT5G07015, AT5G47635, NF-YB2, AT5G47730, AT5G47740, PGLP2, FPS1, RBOHD, BBX8, AT5G48385, DIR1, AT5G48500, LPA66, TED7, AT5G49015, AT5G07325, AT5G49060, AT5G49350,
WRKY48, QS, AT5G50360, AT5G50361, AT5G50900, AT5G50915, CLPC1, SDHAF2, AT5G51110, PABN1, RGF5, AT5G07845, TRM24, AGL71, AT5G51880, AT5G51900, AT5G51910, AT5G51915, AT5G07855, BAG1, AT5G52430, HCF106, EDA41, FIB1, AT5G52930,
AT5G52950, AT5G52960, RCF3, RCAR3, TRY, SPCH, AT5G53220, AT5G53270, PDV1, AT5G07995, AT5G53500, AT5G53570, MLO11, U3D, HGO, AT5G08195, BBX29, RAT5, SGP1, PDC2, AT5G54970, AT5G55040, AT5G55100, AT5G55180, NHX3,
AT5G55790, AT5G55800, AT5G55860, D6PK, HSP81-2, AT5G56100, ARP8, AT5G56190, AT5G08445, AT5G56220, AT5G56260, WRKY2, AT5G08495, AT5G08515, AT5G08525, AT5G56410, AT5G56460, Cpn60beta3, AT5G08585, OXS3, MKK6, AT5G56590, AT5G56690, AT5G08635, AT5G08655,
AT5G08665, AT5G08685, AT5G56975, AT5G56980, LUT2, AT5G57080, AT5G57120, AT5G57330, AIL5, AT5G57567, AT5G57569, AT5G57570, BIO1, DGK4, AT5G57700, AT5G57710, AT5G57720, AT5G58110, AT5G58150, AT5G58160, ECT10, EXO70B1, FOLK, AT5G58610, PSY1,
AT5G58660, DDB2, cPT4, AT5G58800, AT5G58900, LAC16, AT5G58920, AT5G08880, GIL1, HAI1, UBC7, AT5G59385, AT5G59390, AT5G59450, AT5G59540, VIP2, AT5G59740, RIBA3, AT5G08935, AT5G59840, AT5G59865, HTA6, AT5G08945, AT5G59970, GAF1,
TOE2, RIP5, AT5G08960, AT5G60630, AT5G60700, AT5G60710, AT5G61090, PIF7, RPE, AT5G61412, MYB28, AT5G61590, ERF104, AT5G61750, LFY, SLK2, BAG2, AGL42, AT5G62560, TUB2, AT5G62710, AT5G62760, AT5G62800, PEX14, AT5G63120,
AT5G63130, NPX1, AT5G63340, AT5G63375, AT5G63630, MIR166g, UVR8, FCLY, TOP3A, ERS, AT5G64090, AOX2, AT5G64220, AT5G64550, XYL4, AT5G64670, AT5G64680, RPN5B, AT5G64780, AT5G64790, WRKY51, AT5G65000, AT5G65005, MAF4, ACX2,
AT5G65120, SDH2-3, AT5G09305, AT5G65260, RABA4a, AT5G65613, AT5G65615, AT5G65620, AT5G09405, bHLH093, AT5G09425, IAA9, AT5G65910, CHY1, AT5G65950, MIR170, FNR1, DAR7, AT5G09665, AT5G66660, AT5G66720, sks17, AT5G67020, HEC1, RALFL34,
AT5G67150, AT5G09825, AT5G09835, CKA1, AT5G67385, AT5G09915, LBD37, nad6, ATMG00280, ATMG00710, ATMG01120, ATMG01130, ATCG00040

Transcription factor: PI (K-box region and MADS-box transcription factor family protein)
